Gene set: BCL3 GM12878 hg19
Species: Homo sapiens
Database: Enrichr library ENCODE TF ChIP-seq 2015
Set type: target genes near binding peaks of a transcription factor in ChIP experiments
Resource: http://genome.ucsc.edu/ENCODE/downloads.html

Genes (503):
VPS28, LILRB1, LENG9, CPNE6, CD300A, LHFPL7, LRRC32, MIR4526, FBXW9, LOC387895, HILPDA, C20orf204, REL, CNIH2, CIMIP2C, CCDC134, LOC63930, LINC01465, ACTB, PMF1-BGLAP, ULK3, LINC00200, ALCAM, MOV10, SCO2,
AVPR2, PGAM2, LIM2, GSDMD, DENND4B, TMC6, NFKBID, GNPTG, MARCHF7, ADNP, NOP2, SLC45A2, LY9, IRF9, SELENOH, TSPAN31, MIR142, RPS6, SPDEF, ZNF34, JUND, SRA1, TTI2, GRAMD2A, FOXI1,
MIR4456, CALY, MAB21L4, HEXIM1, LOC283888, MAN2B1, SYNRG, NDUFS7, H2BC5, RNU11, LINC00029, PRECSIT, POFUT4, CPPED1, MBNL1, KMT2E, ISG20, IL11RA, ICAM4, DYRK1B, HBQ1, ELMO3, BLOC1S5, PIGV, SNORA10,
SEPT5-GP1BB, BLOC1S5-TXNDC5, SEMA3G, DPY19L4, MIR3188, MIR4647, KLC3, DVL2, TRIM41, PEX39, ADAM8, PLA2G4C, LOC100287177, DEGS2, AMH, BMS1, LSP1, STRADA, GPN2, MIR4321, RNU4ATAC, C8orf74, DNAJB14, MAP1LC3B2, MTFR2,
PYCARD, CCDC166, H2AC8, PRR7, USE1, PTGR3, BCL2A1, TEPSIN, LOC730091, MIR3177, TP53AIP1, MRPS28, UBE2I, ZNF148, DPH3P1, SUMF2, RNASE4, ZNF513, H2AC21, NRAS, TRPV3, MIR3687, DHRS7C, GUCY1B1, CPT1C,
H1-2, P2RY6, CD83, CDH24, TSTD1, EHBP1L1, DENND4A, LOC155060, ACSF3, POU2F2, DENND1C, CHMP2A, NFAT5, LOC100506649, PWP2, GSK3B, CD27, KLC2, SEMA3B, CCDC62, ASB13, TENT4B, LINC00515, CCDC97, TCP10L,
TOB2, TMEM230, DRC8, AQP1, MLEC, TTLL3, TSR3, TM7SF2, SIX5, UFSP1, CYREN, ZNF581, CCL3, CDC73, APOC4-APOC2, FBXL14, MIR155, SCN5A, BLVRB, PPAN-P2RY11, RUNX1, PCBD2, BCAT1, ADRM1, IL6ST,
EIF4EBP3, TUBGCP6, MBNL1-AS1, IRF5, NCBP2, SKIL, ZNF565, CDK11A, ZNF146, TNFSF14, REC8, ADARB2-AS1, PLPP5, COL5A3, SNRPA1, SERINC4, RASGRF2, CAMK1D, DDR2, C2CD2, GP9, GCSAM, MIR1539, LOC284648, SPTBN4,
AMIGO3, WDR83, CYP4V2, GIMAP8, MIR150, SCRIB, METTL21A, SYCP2, IER3, PSMG1, ECI1, RABGAP1L, PRRT2, ZACN, DRAP1, ANP32B, SUPT4H1, PSMB10, ACY3, REM2, RGL2, SLAMF1, CCDC138, PTMA, ANG,
ASTL, MIR3191, MIR612, LIMD2, LOC440028, BBC3, ADM5, LOC100306951, LGALS17A, TACSTD2, LINC00273, ZC3H12C, MYO1G, NEU3, CD68, KMT2E-AS1, CTSZ, MIR1538, ZNF784, PCYT2, TPM4, AKAP8, SACK1E, AMDHD2, CIITA,
PRPF40B, ABCA7, BCL7C, GIPR, PIP4K2B, TSPOAP1, LIME1, C11orf68, TBL1X, TMEM117, TRAPPC12, SYCE2, SLC9A1, PRKRIP1, ZNRF1, SLC2A5, MIR658, P2RY11, LINC02389, LINC00235, ZNF583, WDR83OS, MALAT1, TMED1, GGT5,
SCIMP, LAT2, MIR4462, LY86, PNMA1, FAM41C, POLB, CUEDC1, INPP5K, NIBAN3, CYRIB, FCER2, H1-4, NOVA2, RBM4, NOLC1, IL2RB, STAT1, UBB, PRLH, MIR486-1, H2BC8, LOC646862, MIR4476, POMP,
IL7, SEC14L5, LOC100134259, KAT6A, WBP1L, C18orf32, PRPF3, DCHS1, TRIM25, RFTN1, LOC100144597, INPP5E, EDEM1, HYPK, CDK11B, RAD23A, MIR155HG, NDUFA13, ASMT, EIF2S3, TRAPPC5, NPEPL1, MTERF4, CCDC43, CD300C,
POMT1, MIRLET7I, NAT10, F10, ARL6IP5, MRPL40, JMJD8, H2AC20, DIPK1A, MGC16275, VEZF1, CNP, LOC100506810, LOC400958, TBC1D4, NEAT1, TNFRSF9, TFAP4, VPS9D1, MIR663A, BHLHE40, MFSD2A, ANKFY1, LINC00309, RPS7,
LAMP1, NDUFAF4, TLCD1, GPX4, MIR4659B, BIRC3, CASP14, DUSP2, PPAN, ARFGAP3, NMB, NFKBIA, EPN1, DUSP22, NTM, NFKB2, VPREB3, SHANK3, MIR3190, EBI3, MIR3178, SMPD1, ITGAL, GABARAP, BCRP3,
MIR107, AFF3, CEMP1, PHPT1, MIR4493, ARL6IP1, MIR4638, LPAR2, SIAH2, LOC284801, ANKRD17, APOC4, MIR3648-1, STAT6, IMPDH2, MIR3175, ARHGEF1, DCK, NAPRT, DOCK10, H1-3, C5orf24, KIFC3, ANKRD54, ANGPTL6,
PHF1, MIR762, ZNF8, RNU12, CAPN15, EEF1A1, IKZF3, NPM3, POLG2, CD79A, NUMBL, MIR4292, CTF1, CGREF1, NANOS1, LOC148413, RIT1, LOC100288432, ROGDI, DNHD1, TSHZ1, TRAF3, AP4E1, B3GALT4, NAT14,
C12orf57, PFN1, REL-DT, MIR3200, JUNB, CELF4, BANK1, ZFP3, UPF2, SACK1D, USP12, SLC35A2, PPP1R9B, RPLP0, CRMP1, ATP1A3, CYBA, LINC03042, NR1D2, TLR1, HIRA, ABCB4, RRP7BP, CD70, DHRS11,
LOC100129034, MEAF6, MIR4251, FDX2, SLC25A10, TSSK6, IL10RB, IRF7, MRPL53, ABCC12, PABPC1L, DDX27, H2BC21, LOC340037, MSH4, SNAPC5, DNAJB4, FAM131A, KEAP1, MAZ, PDE1B, NEK8, TMEM223, SCAMP3, POLDIP3,
CLDND1, NCF4, KRABD5, MIR3659, CCNL2, C6orf62, PMF1, ZNHIT2, CYP4F8, LINC02878, THRA, CALM1, HAS1, H1-5, CDC42SE2, CALN1, MICU3, FAM234A, FAM131C, UBE2QL1, APOL4, CABYR, PHOSPHO1, TAS1R3, UBC,
ZNF276, KCNIP2, LOC152217
